Organism: Rattus norvegicus
Source: miEAA, miRWalk Organs mature

microRNAs (207):
rno-miR-206-3p, rno-miR-127-3p, rno-let-7f-2-3p, rno-miR-20a-3p, rno-miR-449a-5p, rno-miR-148b-3p, rno-miR-101b-3p, rno-miR-3596a, rno-miR-466b-5p, rno-let-7d-3p, rno-miR-18a-5p, rno-miR-96-5p, rno-miR-29c-3p, rno-miR-542-5p, rno-miR-30a-3p, rno-miR-29a-3p, rno-miR-99a-5p, rno-miR-29b-3p, rno-miR-341, rno-miR-30c-2-3p, rno-miR-3556a, rno-miR-802-5p, rno-miR-140-5p, rno-miR-30e-5p, rno-miR-451-5p,
rno-miR-450a-5p, rno-miR-24-3p, rno-miR-3596d, rno-miR-125b-1-3p, rno-miR-16-5p, rno-miR-135b-5p, rno-miR-499-5p, rno-miR-3559-3p, rno-miR-1-3p, rno-miR-125a-3p, rno-miR-425-5p, rno-miR-547-3p, rno-miR-362-3p, rno-miR-7a-5p, rno-miR-3574, rno-miR-98-5p, rno-miR-34a-3p, rno-miR-429, rno-miR-190a-3p, rno-miR-136-5p, rno-miR-7b, rno-miR-30d-5p, rno-miR-455-3p, rno-miR-378a-3p, rno-miR-30a-5p,
rno-miR-664-2-5p, rno-let-7c-5p, rno-miR-195-5p, rno-miR-190a-5p, rno-miR-135a-5p, rno-let-7i-3p, rno-miR-122-5p, rno-miR-136-3p, rno-miR-33-5p, rno-miR-3596c, rno-miR-350, rno-miR-674-5p, rno-let-7i-5p, rno-miR-466b-2-3p, rno-miR-218a-5p, rno-miR-133b-3p, rno-miR-29a-5p, rno-miR-3590-3p, rno-miR-19a-3p, rno-miR-335, rno-miR-215, rno-miR-30d-3p, rno-miR-342-3p, rno-miR-146b-5p, rno-miR-872-5p,
rno-miR-362-5p, rno-miR-532-3p, rno-miR-15b-5p, rno-miR-31a-3p, rno-miR-92b-3p, rno-miR-122b, rno-miR-137-3p, rno-miR-1306-5p, rno-miR-190b-5p, rno-miR-3588, rno-miR-142-3p, rno-miR-466b-3p, rno-miR-378a-5p, rno-miR-376a-3p, rno-miR-100-5p, rno-miR-31a-5p, rno-miR-10a-5p, rno-miR-130a-3p, rno-miR-151-3p, rno-miR-340-5p, rno-miR-199a-5p, rno-miR-30b-5p, rno-miR-132-3p, rno-miR-99b-5p, rno-miR-130b-3p,
rno-miR-532-5p, rno-miR-142-5p, rno-miR-140-3p, rno-miR-191a-5p, rno-miR-3596b, rno-miR-221-3p, rno-miR-501-3p, rno-miR-3571, rno-miR-221-5p, rno-miR-3586-3p, rno-miR-466c-5p, rno-miR-152-3p, rno-miR-3557-5p, rno-miR-7a-1-3p, rno-miR-30c-1-3p, rno-miR-143-5p, rno-miR-23a-3p, rno-miR-216a-5p, rno-miR-182, rno-miR-125b-2-3p, rno-miR-20b-5p, rno-miR-23b-5p, rno-miR-3557-3p, rno-miR-146a-5p, rno-miR-3473,
rno-miR-125a-5p, rno-miR-126a-3p, rno-miR-455-5p, rno-miR-194-5p, rno-miR-743b-3p, rno-miR-501-5p, rno-miR-30c-5p, rno-miR-21-3p, rno-miR-322-5p, rno-miR-199a-3p, rno-miR-872-3p, rno-miR-192-5p, rno-miR-708-5p, rno-miR-664-3p, rno-miR-497-5p, rno-miR-499-3p, rno-miR-200c-3p, rno-miR-128-3p, rno-let-7a-5p, rno-miR-26a-5p, rno-miR-1949, rno-miR-203a-5p, rno-miR-150-5p, rno-miR-141-3p, rno-miR-19b-3p,
rno-miR-3556b, rno-miR-216b-5p, rno-miR-101a-3p, rno-miR-378b, rno-miR-27a-3p, rno-miR-582-5p, rno-miR-122-3p, rno-miR-320-3p, rno-miR-21-5p, rno-miR-144-3p, rno-miR-103-3p, rno-let-7f-5p, rno-miR-17-1-3p, rno-miR-186-5p, rno-miR-204-5p, rno-miR-188-5p, rno-miR-664-1-5p, rno-miR-511-3p, rno-miR-126a-5p, rno-miR-329-5p, rno-miR-200b-3p, rno-miR-92a-1-5p, rno-miR-27b-3p, rno-miR-210-3p, rno-let-7e-5p,
rno-miR-30b-3p, rno-miR-375-3p, rno-miR-26b-5p, rno-miR-185-5p, rno-miR-125b-5p, rno-let-7d-5p, rno-miR-3587, rno-miR-20a-5p, rno-miR-22-5p, rno-miR-107-3p, rno-miR-25-3p, rno-miR-3558-5p, rno-miR-217-5p, rno-miR-802-3p, rno-miR-34a-5p, rno-let-7b-5p, rno-miR-17-5p, rno-miR-6215, rno-miR-379-5p, rno-miR-30e-3p, rno-miR-203a-3p, rno-miR-23b-3p, rno-miR-92a-3p, rno-miR-28-3p, rno-miR-133a-3p,
rno-miR-503-5p, rno-miR-211-5p, rno-miR-22-3p, rno-miR-186-3p, rno-miR-200a-3p, rno-miR-223-3p, rno-miR-423-5p

microRNA set: Liver
